Organism: Homo sapiens
Source: miEAA, miRTarBase mature

microRNAs (1):
- hsa-miR-92b-3p

microRNA set: PSMB3
